Organism: Homo sapiens
Source: Human Phenotype Ontology gene annotations

Genes with this phenotype in their diseases (2):
- GDF5 (growth differentiation factor 5): brachydactyly type C (OMIM:113100, very frequent)
- TRPS1 (transcriptional repressor GATA binding 1): trichorhinophalangeal syndrome type I (OMIM:190350); trichorhinophalangeal syndrome, type III (OMIM:190351)

Phenotype: Cone-shaped epiphyses of the middle phalanges of the hand
Identifier: HP:0010259
Synonyms: Cone-shaped end part of the middle hand bones; Cone-shaped epiphyses of middle phalanges
Parent terms: is a Cone-shaped epiphyses of the phalanges of the hand; is a Abnormality of the epiphyses of the middle phalanges of the hand
